ventral spinal cord development
Rattus norvegicus, Gene Ontology annotations

The process whose specific outcome is the progression of the ventral region of the spinal cord over time, from its formation to the mature structure. The neurons of the ventral region of the mature spinal cord participate in motor output.

Identifier: GO:0021517
Parent terms: is a animal gross anatomical part developmental process; part of spinal cord development
Child terms with annotated genes: ventral spinal cord interneuron differentiation (11); spinal cord motor neuron differentiation (45)
Aspect: biological process
Evidence codes: IEA electronic annotation; ISO sequence orthology

Genes annotated directly (2):
- Gli2 (GLI family zinc finger 2): acts upstream of or within, ISO
- Lhx1 (LIM homeobox 1): involved in, IEA; ISO

Genes annotated directly: involved in, ISO (8):
- Dab1 (DAB adaptor protein 1)
- Dctn1 (dynactin subunit 1)
- Foxp1 (forkhead box P1)
- Lrp8 (LDL receptor related protein 8)
- Pax6 (paired box 6)
- Reln (reelin)
- Vldlr (very low density lipoprotein receptor)
- Vstm5 (V-set and transmembrane domain containing 5)

Further genes annotated to more specific terms (51):
Isl1 Mir20a Akt1 Ighmbp2 Arhgap36 Mir19b1 Tctn1 Phox2a Nfe2l1 Gbx1 Dmrt3 Olig3 Mir19a Sox1 Cln8 Gata2 Dll4 Nkx2-2 Mir17 Mir92a1 Hoxc10 Gigyf2 Isl2 Dync2h1 Scyl1
Ptch1 Mir19b2 Mir92a2 Gli3 Mdga2 Shh Lonrf2 Lhx3 Mir106a Ascl1 Lmo4 Abt1 Hoxd10 Gdpd5 Mir18a Mnx1 Olig2 Tbx20 Scyl3 Foxn4 Dbx1 Dicer1 Lhx4 Ift172 Cacna1a
Lbx1
